GOBP_RESPONSE_TO_GRANULOCYTE_MACROPHAGE_COLONY_STIMULATING_FACTOR
Mus musculus, MSigDB 2026.2.Mm, GO biological process

response to granulocyte macrophage colony-stimulating factor

Exact source: GO:0097012

Members (15):
- Stat5a (signal transducer and activator of transcription 5A)
- Cd4 (CD4 antigen)
- Csf2ra (colony stimulating factor 2 receptor, alpha, low-affinity (granulocyte-macrophage))
- Etv3 (ets variant 3)
- Npr2 (natriuretic peptide receptor 2)
- Zfp36 (zinc finger protein 36)
- Csf2 (colony stimulating factor 2 (granulocyte-macrophage))
- Zfp36l2 (zinc finger protein 36, C3H type-like 2)
- Gm45837
- Mir21a (microRNA 21a)
- Pde1b (phosphodiesterase 1B, Ca2+-calmodulin dependent)
- Mir155 (microRNA 155)
- Akt1 (Akt serine/threonine kinase 1)
- Jak2 (Janus kinase 2)
- Prlr (prolactin receptor)
